# Lewy body corona

Organism: Macaca mulatta
Source: Gene Ontology annotations
Aspect: cellular component
Evidence codes: IEA electronic annotation

The periphery of a Lewy body. In Parkinson's disease, it contains spherical accumulations of filaments arranged in a loose, radiating array.

Genes annotated directly (1):
- FBXO7 (F-box protein 7): located in, IEA

Identifier: GO:1990038
Parent terms: is a cellular anatomical structure; part of Lewy body
